# immunodeficiency-centromeric instability-facial anomalies syndrome 3

Organism: Danio rerio
Source: Alliance of Genome Resources disease annotations
Evidence codes: IEA electronic annotation

An immunodeficiency-centromeric instability-facial anomalies syndrome characterized by autosomal recessive inheritance, recurrent infections in childhood and variable dysmorphic facial features that has material basis in homozygous mutation in the CDCA7 gene on chromosome 2q31.

Associated genes (1):
- cdca7a (cell division cycle associated 7a): implicated via orthology, IEA based on CDCA7 (Hsa)

Identifier: DOID:0090010
Synonyms: CDCA7-related condition; ICF3; ICF syndrome 3
Parent terms: is a immunodeficiency-centromeric instability-facial anomalies syndrome
